Organism: Drosophila melanogaster
Source: Alliance of Genome Resources curated wild-type expression

Genes expressed here (1):
- Psn (Presenilin): (third instar larval stage, immunohistochemistry) PMID:19519249

Further genes annotated to more specific terms (2):
dpr1, Ten-m

Structure: costal vein
Vein that follows the full length of the anterior edge of the wing blade (Stark et al., 1999; Blair, 2007). Its longest (distal) segment is contiguous with wing vein L1 (Blair, 2007).
Identifier: FBbt:00004755
Synonyms: costa; marginal vein
Parent terms: is a longitudinal vein
Child terms with annotated genes: proximal costal vein (1); costal nerve (1)
